Set: protein polyubiquitination
Species: Homo sapiens
Database: Harmonizome dataset GO Biological Process Annotations 2023
Description: Addition of multiple ubiquitin groups to a protein, forming a ubiquitin chain. (Gene Ontology, GO_0000209)
Link: http://amigo.geneontology.org/amigo/term/GO_0000209
Set type: biological process
Association: gene-biological process associations from curated gene annotations
Measurement: association by literature curation

Genes (227):
FBXW11, NT5C2, WWP2, RNF34, RNF6, RNF168, RNF135, SHARPIN, UBE3D, SMURF1, PRPF19, NEDD4L, UBE2K, MYCBP2, TRIM65, ANAPC13, RNF19A, RNF213, UBE2R2, CDC27, ARRDC4, PRKN, ANAPC5, SPOP, UBOX5,
UBE2V2, NHLRC3, BTRC, UBE2E2, ARIH2, RNF216, KBTBD7, ANAPC10, HUWE1, UBE2J2, RNF8, TTC3, UBE2D2, TRIM5, MAGEL2, TRAF2, RNF114, TRIM58, UBE2E3, TRIM3, FBXO7, UBE2S, C10orf90, RBCK1, RFPL1,
ZFP91, KBTBD6, RNF167, PEX10, RNF4, KLHL42, WSB1, UBE3A, RFPL4AL1, RNF146, THOP1, RNF14, NHLRC1, TRIP12, RNF144A, UBE2O, NPEPPS, FBXL7, CDC16, SYVN1, TRIM38, LOC122513141, TRIM71, DDA1, ZNF738,
SKP2, ZNF598, RNF20, CUL1, UBE2Q2, PEX12, ZNRF2, TRIM25, ANAPC2, CUL3, LRSAM1, WSB2, BIRC2, TRAF3, KLHL20, UBE2C, TRIM2, UBE2A, RNF186, KLHL3, RNF183, RNF26, ANAPC11, UBE2L5, TAF1,
TRIM62, UBE2W, TRAF4, CTNNB1, ERCC8, PELI2, CDC34, TRIM32, RNF19B, RNF144B, FBXO22, UBE2G2, RUSC1, UBE2G1, CDC26, FBXO9, STUB1, MARCHF1, RNF25, NEDD4, RNF126, RNF41, MUL1, CDC23, TMEM129,
MARCHF6, CBFB, UBE2J1, RFFL, TRAF6, UBE2L3, TRIM27, TNKS2, UBE2N, SHPRH, ANAPC7, RFPL3, UBE2L6, UBE2D1, TRAF3IP2, MARCHF8, DTX3L, FBXO38, RMND5A, RFPL4A, TRAF1, BARD1, PELI1, FBXO45, RNF31,
FBXO28, AMFR, DCAF15, RNF152, ZNRF1, ANAPC1, TRAF5, RNF187, TNKS, DZIP3, DAW1, UBE2Q1, FBXL17, UBE4B, RNF166, FBXO4, HACE1, RNF125, FZR1, DDB2, RNF5, BCL2, UBE2D4, AMBRA1, TRIM6,
RNF185, UBE2B, ANKIB1, UBE3C, SKP1, MDM2, ITCH, PPIL2, UBE2D3, RFPL2, MARCHF5, TOPORS, SASH1, RBX1, LNPEP, RC3H2, TRIM34, BFAR, TPP2, UBE4A, MKRN3, UBE2H, AREL1, UBE3B, BLMH,
TRIM22, TRIM31, TRIM21, TRIM56, UBR5, BRCA1, IFI27, MKRN1, TNFSF13B, TRIM68, RC3H1, RNF217, UBE2QL1, PELI3, UBE2E1, UBE2NL, TRIM45, ANAPC4, PRAME, TRIM8, RNF115, HECTD1, UBE2T, UBE2V1, ARIH1,
IRF2BP1, TNFAIP3
